Organism: Mus musculus
Source: miEAA, miRTarBase mature

microRNAs (2):
mmu-miR-155-5p, mmu-miR-7b-5p

microRNA set: Fos
